# intracellular manganese ion homeostasis

Organism: Schizosaccharomyces pombe
Source: Gene Ontology annotations
Aspect: biological process
Evidence codes: IBA biological aspect of ancestor; IEA electronic annotation; IGI genetic interaction

A homeostatic process involved in the maintenance of a steady state level of manganese ions within a cell.

Genes annotated directly (2):
- pcl1 (Fe(2+) transporter Pcl1): involved in, IEA
- pdt1 (Nramp family Mn(2+) transporter): involved in, IGI with pmr1 PMID:14723709; IBA

Identifier: GO:0030026
Synonyms: cellular manganese ion homeostasis
Parent terms: is a intracellular monoatomic cation homeostasis; is a manganese ion homeostasis
